Organism: Homo sapiens
Source: Orphanet rare diseases and associated genes

Associated genes (3):
- CDK4 (cyclin dependent kinase 4): role in the phenotype
- HMGA2 (high mobility group AT-hook 2): role in the phenotype
- MDM2 (MDM2 proto-oncogene): role in the phenotype

Disease: Dedifferentiated liposarcoma
Dedifferentiated liposarcoma (DDLS) is a high-grade subtype of liposarcoma (LS) that progresses from well-differentiated liposarcoma (WDLS), and most often occurs in the retroperitoneum. It is defined as a region of nonlipogenic sarcoma associated with WDLS. .
Identifier: ORPHA:99970
Parent terms: is a Liposarcoma
